# L-dopa decarboxylase activity

Organism: Sus scrofa
Source: Gene Ontology annotations
Aspect: molecular function
Evidence codes: EXP inferred from experiment; IEA electronic annotation

Catalysis of the reaction: L-dopa + H+ = CO2 + dopamine.

Genes annotated directly (1):
- DDC (dopa decarboxylase): enables, EXP PMID:8670114; IEA

Identifier: GO:0036468
Synonyms: 4-dihydroxyl-L-phenylalanine decarboxylase activity; DDC activity
Parent terms: is a aromatic-L-amino-acid decarboxylase activity
